Organism: Homo sapiens
Source: Harmonizome dataset GO Molecular Function Annotations 2025
Set type: molecular function
Association: gene-molecular function associations from curated gene annotations
Measurement: association by literature curation

Genes (10):
- CHURC1-FNTB (CHURC1-FNTB readthrough)
- NUPR1 (nuclear protein 1, transcriptional regulator)
- NAA15 (N-alpha-acetyltransferase 15, NatA auxiliary subunit)
- BRD1 (bromodomain containing 1)
- NAA16 (N-alpha-acetyltransferase 16, NatA auxiliary subunit)
- NAA25 (N-alpha-acetyltransferase 25, NatB auxiliary subunit)
- PDCD5 (programmed cell death 5)
- BCAS3 (BCAS3 microtubule associated cell migration factor)
- SERINC1 (serine incorporator 1)
- FNTA (farnesyltransferase, CAAX box, subunit alpha)

Set: acetyltransferase activator activity
Increases the activity of an aceyltransferase, an enzyme which catalyzes the transfer of an acetyl group to an acceptor molecule. (Gene Ontology, GO_0010698)
Link: http://amigo.geneontology.org/amigo/term/GO:0010698
